# ZNF529 (zinc finger protein 529)

Organism: Homo sapiens
Source: ChEA3 tissue library, adipose
Content: genes co-expressed with the factor in samples of this tissue

Co-expressed genes (299):
RP11-1023L17.1, POLR1HASP, ZNF525, BMS1P1, ZNF701, RP11-504P24.3, ZC3H6, CREB1, SMIM8, ZNF611, KIF27, TAF1, HNRNPU, BP-2189O9.2, EDRF1, LRRC37BP1, WHAMMP3, ZNF765, LRRC37B, TAOK1, INO80D, SPOPL, LASP1NB, SLC71A3P, ZNF19,
NUDT3, DENND6A, CECR7, ARK2N, MCPH1, ROCK1, XX-CR54.1, ZNF154, ZNF549, SUGT1, ZNF280D, CHMP1B2P, PIGL, NBPF1, ZNF675, DET1, ZBTB35, TMEM161B, DYNAP, GPATCH2L, PLGLB1, RP11-33B1.1, USP3, PFN1P2, TAB3,
ATP6AP1L, SYNJ2BP, PRICKLE2, THSD7A, RP11-295P9.13, CC2D2B, ZNF727, PGGT1B, EPC1, TMF1, FER1L5, TIMM23B, ZNF564, RP11-755J8.1, FOXN3, CLUHP3, TPTE2P2, RRN3P1, TUBGCP3, SEPTIN7P2, SNRK, GCC2, ZNF141, ZNF337, MED6,
MEF2C, CEP152, SBF2, CASP8AP2, ALG1L2, ANKRD20A5P, RP3-449O17.1, CROCCP3, DMAC2L, SHISAL2A, RP11-381O7.3, SDHAP1, ZNF839, BX004987.1, ZNF626, TMEM260, OGFRL1, CAPS2, CFAP70, ZNF736, NKAPP1, ASXL3, OR2C3, RP11-236F9.2, IFT38,
NFATC3, SPAAR, AC005154.7, METTL21EP, TUNAR, RAD9B, C21orf91, CDC14A, PEX1, ZNF596, AGAP5, RP11-308D16.2, FAM184A, ZNF808, HYCC2, RRN3P3, CLSTN2, GANC, CTD-2554C21.2, ZNF780B, ZNF773, ZNF417, MAGI2, FPGT-TNNI3K, ZFP90,
SCG3, PTEN, SNX18P3, ZNF518A, ZNF785, BMS1P2, AC093642.5, ZNF267, PGR, ZNF649, SPDYE1, PKD2L2, BMS1P3, INSL6, ANKRD6, SUGT1P3, PZP2P, CTXND1, ZNF140, SIAH1, ZNF708, FRRS1L, ZC3H12B, EMP2, UHRF2P1,
KLRA1P, ADAM20P1, LINC00680, OBI1, CFAP44, ANKRD18A, ANKRD20A17P, ZNF718, NSD3, GUCY2C, PARGP1, WRN, SCIMP, TTC6, IRAK3, ZNF385C, SRARP, SCAND2P, ZNF550, RP4-631H13.6, AC006116.20, SIGLEC10, AC007875.2, PPFIA1, ATOSA,
L3MBTL1, ABO, PDPR, USP31, GOLGA8M, DUXAP9, RP11-52B19.10, IGSF5, CCDC148, HSD17B2, RP11-465B22.3, PUS7L, ZNF608, SMAD1, AF011889.5, SERTAD4BP, KCNV1, TTC21B, GUSBP2, FAM91A1, ANKRD20A1, CALCB, EFHC1, HAPSTR1, CSPG4P11,
IGFL4, KANSL1L, GHRL, LRRC37A3, SLC35A3, HCG27, ABCB4, RP11-23J18.1, KRT18P31, CSPG4P10, BTBD3, RP11-128B16.5, B4GALNT2, AP000347.2, MUC20, ANKRD20A3P, SMIM31, ZNF780A, RP11-141C7.2, ZNF208, CARD14, RCAN3, DNM1P51, ASRGL1, FBXO25,
RP11-353N4.5, RRN3P2, SSUH2, CAPN3, DNAL1, CTTNBP2NL, BEAN1, ZNF600, KIZ, ZNF431, RP11-506B6.7, GUCY1A2, OR2A1, SHISA6, RP11-574K11.31, TAS2R12P, RPL23AP18, LRIG2, KCNJ13, BMS1P22, HLA-L, HNRNPA1P68, ZNF605, NCBP3, PTPRVP,
RP5-1063M23.3, PCGF3, CTD-2245F17.3, SETMAR, GTF2IP12, AGO2, AGAP4, ITPRIPL2, ZC3H10, CD99P1, RP11-184J23.2, WEE2, AC068279.3, ALPK1, RP13-726E6.2, SCN2A, SIGLEC11, LRRC37A4P, RPL18P10, MDM4, CTB-167G5.6, SEPTIN14P19, ZNF136, KRT8P39, KRT18P57,
TLR2, PSPC1, SPDYE5, MOSMO, BMS1P4, FAM231D, CPSF1P1, KIF28P, BAZ2B, RP11-574E24.3, P2RY1, RP11-726G1.1, RP11-458D21.5, CCDC32, CSNK1G1, PPP1R3B, PRSS51, ARMH4, CCPG1, RPL23AP32, RPL23AP87, SEC16B, CTNNA2, CTD-2104P17.1
